Organism: Sus scrofa
Source: Gene Ontology annotations
Aspect: biological process
Evidence codes: IEA electronic annotation

Genes annotated directly (3):
- EIF3A (eukaryotic translation initiation factor 3 subunit A): involved in, IEA
- EIF3D (eukaryotic translation initiation factor 3 subunit D): involved in, IEA
- EIF3G (eukaryotic translation initiation factor 3 subunit G): involved in, IEA

GO term: viral translational termination-reinitiation
A process which occurs as part of viral mRNA translation which allows expression of a downstream open reading frame (ORF) in a dicistronic mRNA. In this process, ribosomes translate the upstream ORF but following termination, a proportion of 40S subunits remain tethered to the mRNA and go on to re-initiate translation at the start codon of the downstream ORF.
Identifier: GO:0075525
Synonyms: termination reinitiation involved in viral translation; viral translation involving termination re-initiation; viral translation involving termination-reinitiation; viral translation involving translational stop-start
Parent terms: is a viral process; part of viral translation
